Set: PMC4905481-oncotarget-07-11397-s003.xlsx-Pinin KD-Unnamed 2 AR
Species: Homo sapiens
Database: Enrichr library Rummagene transcription factors
Study: PMC4905481
Set type: gene sets mined from supplementary tables of open-access papers
Resource: https://rummagene.com/

Genes (785):
ABCC1 ABCC3 ABHD11 ABL2 ACOT4 ADAM10 ADAMTS1 ADAMTS14 ADAMTS15 ADCY1 ADD2 ADGRE1 AFAP1L2 AGRN AHCTF1 AHNAK AKAP11 AKR1C1 AKR1C2 AKR1C3 AKR1C4 ALDH1A3 ALDH3A2 ALDOA AMER1
ANKRD1 ANKRD26 ANKRD52 ANPEP ANTXR1 AP2M1 APOBEC3B APOBEC3D APOBEC3F APOBEC3G APOBEC3H AREG ARF4 ARFGEF3 ARHGEF16 ARID1A ARID1B ARL14EPL ARPC5 ARPC5L ARRDC2 ARRDC3 ARRDC4 ARSB ARTN
ASB2 ASCC3 ASF1B ASIC1 ASXL2 ATF3 ATF7 ATG2B ATN1 ATP23 ATP5F1E ATP5F1EP2 ATP8B2 ATRN B3GNT7 B4GALNT4 BAG3 BAMBI BCAS1 BCAS2 BCKDHA BCL9 BEX1 BEX2 BICDL1
BIK BIRC3 BLOC1S2 BLTP3A BMP2 BOLA3 BRAT1 BRD1 BTG1 C1RL C3 CA12 CA9 CACNG4 CACNG8 CALB1 CALHM3 CALR CAPN1 CARD6 CARMIL1 CASC3 CASKIN2 CASP3 CAT
CBL CCDC85B CCL2 CCL26 CCN1 CCN2 CD109 CD180 CD83 CD99 CDC42BPB CDH2 CDK1 CDK2AP2 CDKN1A CDKN1B CDKN1C CDON CDS2 CEBPA CEBPD CELSR1 CELSR2 CEP350 CFAP298
CFB CHCHD1 CHD3 CHORDC1 CHST2 CILP2 CITED4 CKS2 CLDN4 CLSPN CLSTN1 CMAS COL5A1 COL9A2 COMMD8 COPS9 COQ10B COX5A COX7B CPD CPE CPSF6 CRYAB CSK CSRP2
CTBP1 CTDSP2 CTSD CTSL CTSV CXCL1 CXCL2 CXCL3 CXCR4 CYCS CYP4F11 CYP4F12 CYP4F2 CYRIA DAG1 DAXX DCAF12 DDIT4 DDX41 DGCR2 DHRS13 DHX15 DHX37 DHX38 DHX9
DLG5 DLL1 DLX3 DNAJB1 DNAJC13 DOCK5 DPY19L1 DPYD DPYSL3 DROSHA DSC2 DSG2 DSP DSTN DUSP1 DUSP5 DYNC1H1 EDIL3 EEA1 EED EFNB1 EFNB3 EGFR EIF1AX EIF1AY
EIF3A EIF4B ELK3 ELOVL2 ELOVL4 EMP3 EN2 ENAH ENHO EP300 EP400 EPB41L1 EPCAM EPDR1 EPS15 ERMP1 ESD ESPL1 EVC EXOSC10 F2R F2RL1 FAM20C FAM43A FASN
FBLL1 FBLN2 FGF2 FGFBP1 FGFR1OP2 FGFRL1 FITM2 FKBP9 FLOT2 FMNL2 FNDC4 FOS FOXE1 FRAS1 FRK FRRS1 FURIN FZD1 FZD8 GADD45A GADD45B GAREM2 GARRE1 GATA5 GATAD2B
GBP1 GBP2 GBP3 GCKR GCLC GCN1 GEMIN5 GGH GHITM GJA1 GLIPR2 GLRX2 GLUL GMFB GNB4 GORASP2 GPAM GPR108 GPR160 GPR3 GPRC5C GRHL1 GSTO1 GSTO2 GTF2H5
GTF3C1 GYG1 GYS1 H1-0 H2AZ1 H6PD HAPLN3 HBEGF HBQ1 HCFC1 HECTD4 HERC1 HERC2 HERPUD1 HES1 HGSNAT HIGD1A HIPK1 HMG20A HMOX1 HPRT1 HR HSP90AA1 HSP90AA4P HSPA1A
HSPA1B HSPA5 HSPB1 HSPB8 HSPG2 HTATIP2 HTR1D HTRA1 HTT IDH1 IER5 IER5L IFITM2 IFITM3 IGF2R IGFBP3 IL1B IL22RA1 IMPA1 INCENP INHBA INSIG1 INTS1 IQSEC1 IRS1
ISG15 ITGB8 ITPR3 JMY JPT1 JUN JUP KANTR KCTD12 KCTD3 KDM3B KDM5C KDM6B KIF21A KIF3C KITLG KLF13 KLF16 KLF2 KLF5 KLF6 KLHL11 KLHL2 KMT2D KRT7
L1CAM LAGE3 LAMA5 LAMC1 LAMTOR5 LDAF1 LDOC1 LHFPL6 LIMK1 LONRF2 LPAR1 LPAR2 LRRC3 LRRC38 LRRC4B LSM4 LSS LTBP2 LZTR1 MAGEA1 MAGEA10 MAGEA11 MAGEA12 MAGEA2 MAGEA2B
MAGEA3 MAGEA4 MAGEA6 MAGEA8 MAGEA9 MAGEA9B MAGEC2 MAML1 MANF MATN3 MAVS MB21D2 MBTPS1 MCM10 MCM3AP MCTS1 MDC1 MDK MDN1 MECP2 MED12 MED13 MED13L MED22 MED4
MEGF6 MEX3C MFSD6 MGAT3 MGAT4B MINDY3 MINK1 MMP1 MMP7 MN1 MND1 MNT MOCOS MOK MORC2 MPHOSPH6 MPRIP MRC2 MRNIP MRPL15 MRPL18 MSN MSX1 MT1X MT2A
MTURN MTX2 MYCBP2 MYL12A MYL12B MYO18A MZT1 N4BP1 NAA35 NATD1 NCOA6 NDRG1 NDST1 NDUFA1 NECTIN4 NEK6 NES NEURL3 NF1 NFIL3 NFKBID NHLRC2 NID2 NKAIN4 NKX2-8
NME4 NMI NMU NOAZFP NOS1 NOTCH2 NOVA2 NPTX2 NPTXR NR2F2 NR4A1 NRBF2 NRBP2 NREP NRIP3 NUDT15 NUMBL NUP210 NUP37 NXT2 OASL OBSCN ODC1 ONECUT2 OPTN
OR10H1 OR10H2 OR10H5 OSTC OXCT1 PAQR8 PARP4 PBDC1 PCLO PCNA PDGFB PDIA4 PDIA6 PDP1 PEAK1 PEAR1 PEG10 PES1 PFKL PHF12 PHF2 PHF3 PHGDH PHYH PIEZO1
PIGT PIH1D1 PIKFYVE PIP4K2B PLAU PLAUR PLBD2 PLCD3 PLEKHA4 PLGRKT PLIN2 PLOD1 PLXDC2 PMAIP1 PODXL POLDIP3 POLR1A POLR2H POLR3E POMP PPA1 PPIF PPP1R10 PPP1R14C PPP1R15A
PRDM7 PRDM9 PRDX3 PRDX4 PRKCI PRKDC PROCR PROS1 PROSER2 PRPF8 PRPS1 PRPS2 PRR14L PRRG4 PRSS12 PRSS33 PSMA5 PTGDS PTTG1IP PURB PXDN QSER1 RAB18 RACK1 RAD51AP1
RAET1E RAET1G RAET1L RAI1 RASD2 RBM15B RBM33 RBP7 RBX1 REL RELA RGP1 RGS2 RIN2 RIPK2 RNF144A RNF223 RORC RPIA RPL11 RPL22L1 RPL32 RPL36 RPL39 RPL7A
RPP25 RPRD2 RPS11 RPS16 RPS25 RTL6 RTN4 RTN4RL2 S100A10 S100A2 SALL1 SARAF SAT1 SCARA3 SCD SDC3 SDF2L1 SEC61B SECISBP2L SELENOK SELENOW SEMA7A SERINC2 SERINC5 SERPINE1
SERTAD1 SESTD1 SETBP1 SETD1A SETD1B SETD7 SF3B1 SF3B6 SFN SFR1 SFRP1 SGPP2 SH3BP2 SH3PXD2B SHC2 SHTN1 SIRPA SIVA1 SKI SKIC3 SLC17A7 SLC23A2 SLC24A3 SLC25A4 SLC25A5
SLC39A10 SLC5A3 SLC7A11 SLC9A1 SLITRK5 SLPI SMARCC2 SMC1A SMCO2 SMCR8 SMG1 SMG5 SMG7 SMIM15 SNAI1 SNAI2 SNRNP200 SORT1 SOX12 SOX17 SP1 SP5 SPINT1 SPP1 SPSB1
SPTBN1 SQLE SRC SRD5A1 SREBF2 SRRM1 SRRM3 SSTR5 ST14 STARD3 STC1 STK35 STOM STON2 STX17 SUGT1 SUPT16H SUSD2 SYNE2 SYTL4 TAB2 TACSTD2 TAF13 TAGLN TAOK1
TAX1BP3 TBC1D13 TBCD TCEAL9 TENT4B TENT5B TEP1 TET3 TFRC TIE1 TINAGL1 TLN1 TLX2 TMEM126B TMEM131 TMEM14A TMEM160 TMEM47 TMEM70 TMSB4X TMX4 TNF TNFAIP3 TNFRSF12A TNFRSF1A
TNFRSF21 TNFSF14 TNKS TNRC18 TNRC6B TNS3 TNS4 TOB2 TPRKB TPT1 TPT1P8 TRAM2 TRIB1 TRIB2 TRIM25 TRIM29 TRIM33 TRMT10C TRPM2 TSKU TSPYL2 TSPYL4 TTLL12 TUB TUBA4A
TUBB2A TUT1 TXNIP UBE2A UBE2D1 UBL5 UBN2 UBXN10 UGT1A6 ULBP1 ULBP2 ULBP3 ULK1 UPF1 UPP1 USP24 UTP20 UTRN UXS1 VAMP8 VAV3 VBP1 VCAN VEGFB VEZF1
VPS26A VPS39 WASF2 WDFY3 WNK1 WNT3A XXYLT1 YEATS2 YIPF6 ZBTB18 ZBTB4 ZC3H7B ZCCHC14 ZCCHC17 ZDBF2 ZFAND2A ZFP3 ZFYVE26 ZKSCAN8 ZMYM3 ZNF22 ZNF292 ZNF358 ZNF367 ZNF395
ZNF471 ZNF503 ZNF609 ZNF629 ZNF639 ZNF703 ZNF704 ZNF780A ZNF780B ZP3
